# Xerostomia

Organism: Homo sapiens
Source: Rat Genome Database disease ontology annotations
Evidence codes: IAGP association of genotype and phenotype; ISO sequence orthology

Decreased salivary flow.

Genes annotated directly (3):
- IL4 (interleukin 4): ISO PMID:16413168
- AFG3L2 (AFG3 like matrix AAA peptidase subunit 2): IAGP from ClinVar PMID:20725928
- SLC12A2 (solute carrier family 12 member 2): IAGP from ClinVar PMID:25741868

Further genes annotated to more specific terms (72):
MUC16, CYP19A1, ID3, MAP3K14, IL6, MMP9, E2F1, MUC5AC, MUC19, HLA-DQB1, AIRE, IL13, CRP, CAST, ITSN2, TNFAIP3, ICAM1, NFKBIA, CA1, STAT4, NCF1, TNFSF13B, CYP1A1, DGKQ, CCR5,
IL12A, VIP, RORC, CLDN10, IL2RA, PTPN22, TRAF3IP2, BST2, GTF2I, IL23R, SATB1, HLA-DQA1, PRDM1, GDNF, THBS1, TNIP1, VIM, IL10, IL1RN, PHIP, IL2, IL17A, IFNG, TGFB1, IL18,
APOE, LTA, REG1A, CD40LG, C3, PTTG1, CCR7, HMOX1, MMP3, TNF, HLA-DRB1, NEFL, FAS, ST14, SELP, FCGR2A, CTLA4, IRAK1BP1, PON1, BDNF, HNRNPH1, CA2

Identifier: DOID:9006511
Synonyms: Asialia; Hyposalivation; Mouth Dryness; Xerostomias
Parent terms: is a salivary gland disease
Child terms with annotated genes: HELIX syndrome (1); Sjogren's syndrome (72)
